Organism: Homo sapiens
Source: Harmonizome dataset GO Biological Process Annotations 2023
Set type: biological process
Association: gene-biological process associations from curated gene annotations
Measurement: association by literature curation

Genes (15):
APELA DUSP1 DUSP2 DUSP4 DUSP5 EOMES GATA4 HOXC11 KIF16B LAMC1 LHX1 MIXL1 SOX17 SOX7 TBX20

Gene set: endoderm development
The process whose specific outcome is the progression of the endoderm over time, from its formation to the mature structure. The endoderm is the innermost germ layer that develops into the gastrointestinal tract, the lungs and associated tissues. (Gene Ontology, GO_0007492)
Link: http://amigo.geneontology.org/amigo/term/GO_0007492
